Organism: Homo sapiens
Source: DSigDB
Evidence: ChEMBL activity

Targets (3):
- CYP1A2 (cytochrome P450 family 1 subfamily A member 2): AC50 3162.28 nM
- CYP2C19 (cytochrome P450 family 2 subfamily C member 19): Potency 7943.3 nM
- CYP3A4 (cytochrome P450 family 3 subfamily A member 4): AC50 5011.87 nM; Potency 5011.9 nM; Potency 12589.3 nM; Potency 10000.0 nM

Compound: naringenin
